GO term: GDP-mannose biosynthetic process
Species: Sus scrofa
Database: Gene Ontology annotations
Description: The chemical reactions and pathways resulting in the formation of GDP-mannose, a substance composed of mannose in glycosidic linkage with guanosine diphosphate.
Identifier: GO:0009298
Synonyms: GDP-mannose anabolism; GDP-mannose biosynthesis; GDP-mannose formation; GDP-mannose synthesis
Parent terms: is a nucleotide-sugar biosynthetic process; is a GDP-mannose metabolic process
Aspect: biological process
Evidence codes: IBA biological aspect of ancestor; IEA electronic annotation; ISS sequence or structural similarity

Genes annotated directly (2):
- MPI (mannose phosphate isomerase): involved in, IEA; IBA
- GMPPB (GDP-mannose pyrophosphorylase B): involved in, IEA; IBA; ISS

Genes annotated directly: involved in, IEA (4):
- PMM1 (phosphomannomutase 1)
- A0A287AHT6
- PMM2 (phosphomannomutase 2)
- GMPPA (GDP-mannose pyrophosphorylase A)
